# SNB75

Organism: Homo sapiens
Source: Harmonizome dataset COSMIC Cell Line Gene Mutation Profiles
Set type: cell line
Association: gene-cell line associations by mutation of gene in cell line
Measurement: gene mutation by data aggregation

Human glioblastoma cell line. (BRENDA Tissue and Enzyme Source Ontology, BTO_0004222)

Genes (344):
ACTBL2, ADAMTS14, ARL13B, ZNF335, PLEKHB1, PLA2G3, IPO5, TMPO, LRRC14B, TTN, SULT2B1, IFIH1, GYS1, MCTP1, GRM8, CAPN11, FAM193A, CREBBP, NFE2L3, KRT17, IRAG1, ALDH9A1, SMTN, SBNO2, GALNT14,
RNF168, CAPN8, UGT2B4, CTR9, THBS3, ALPK3, STXBP2, ZMYM4, ZNF571, SUGP2, JPH3, ADAMTS3, RB1, TMEM255B, PIK3R1, TPTE, TMPRSS9, INTS1, CCAR1, PIK3R2, UBASH3B, SLC35F5, APCDD1, TRIML1, ELSPBP1,
UTRN, ING5, IFNA14, CNTN6, TSNARE1, KARS1, ANKRD24, ABCC10, MSR1, TRPA1, GPR180, EVX1, ZNF107, UGT3A2, MIGA2, IMPDH2, GGT1, DENND3, TTC6, CBS, PGBD4, DNAH5, KIR3DL3, FYTTD1, SPAG4,
AOAH, ABCA12, F2RL3, PIEZO1, MUC12, RDX, TMEM44, NSUN7, IGSF9, LRRC4, CCDC57, SYDE2, DPP9, ERC1, INF2, KIR2DL1, ACSM3, OR4A15, OSBP2, AGO2, SESN1, PRDM9, PLA2G6, ZNF337, SEMA3E,
ZNF695, DOT1L, DNTT, SHD, CTSB, SLC22A10, LILRB5, ANK1, PDE4DIP, PYGB, AMOT, ZSCAN10, PM20D1, CCT5, DOP1B, CPNE8, DPP7, DNAI7, HAL, PHF2, OR8H1, OR4D9, AKAP13, CSRP2, AHNAK,
PAPOLB, CAMTA1, DCTN1, TCHHL1, SDHAF3, MRGPRD, TFIP11, DOCK8, SCAF4, TAS1R1, UGT2B7, COL4A6, MACC1, NHERF4, SEC16B, FAM90A1, PITRM1, KRTAP9-3, SCN8A, SHE, CNTN3, SMPD4, CACNG3, C1QTNF3, SPEF1,
IPO4, WDR87, ANKRD50, TBC1D30, ANKRD13A, PADI2, RFX6, FANCA, SLC22A4, SPAG9, CPT2, ALDOC, TNNI3K, RTTN, ERICH6, PML, CYP11B2, DMC1, GNPAT, USF3, SLC5A4, TSSC4, NRSN2, GCN1, FAN1,
TXNL4B, CLTCL1, UBE3B, SHC4, ABCB5, PTPN13, DOK3, TPR, GCNT7, MARCHF2, DDX10, SOS1, KATNAL1, EIF2B1, A2ML1, RAD54L, ARID2, CACNA1B, FANCC, OR10C1, ZNF646, MUC4, FHIP2A, BTNL9, GLYATL1,
PDE6A, PPP1R12A, SENP1, WWP1, DYNC1LI2, CYP2A6, DGKQ, TP53, GPR141, B4GALNT1, TMEM219, NAT10, NOTCH1, OR5D13, SRRT, CYP2A7, HNRNPA1, TSC22D1, SCMH1, ELN, ITGA4, MCF2L, HSPA4L, HIVEP1, SUPT20H,
PAIP2B, PCNX1, GREM2, PTPRQ, ZNF525, NOP2, P2RX2, EPHA4, HDAC6, LRP2, CENPT, FRG1, CEACAM5, CEP63, SAMD9, CRNKL1, KAT2B, CCDC144A, SYNM, CATSPER4, SCAPER, PIWIL3, AFF2, DOCK9, ZBTB25,
FZD6, PAPPA2, NFKBIB, TET2, PSD, ATF5, ZNF592, ADAMTS20, ANKRD34B, MUC16, GRIN2C, UHRF1, GALNT4, AP1M1, FRAS1, ZNF534, CTDSP2, XIRP2, PDZD2, PAK2, HSPA2, POLRMT, ZDBF2, GABBR2, PAXIP1,
CDON, EYA1, SYNE2, PIK3R3, ZNF716, CCSER2, DPP4, WNK1, ARPP21, ZNF257, WDR90, SRCAP, EML5, SLC6A14, MFSD11, WDR19, STAT3, MUC5AC, SLC4A4, SLC33A1, TAFA4, DMKN, PBX4, FTO, RASA3,
CD300LB, RASGRP1, COL4A1, LARP4B, TRIP11, NCLN, OR2G2, ANKRD17, KRT28, ARC, LARP4, WWC1, GPR108, ADGRV1, RFX1, CEP170B, AVIL, EP300, XAF1, RBFOX2, SLC24A4, ACE, BCR, CPT1A, NLRC5,
SMYD1, ADAR, ATP7A, ARHGAP28, FMNL3, LCN10, FSIP2, WLS, NLRP4, ACTR5, TESPA1, USP10, LONP1, MUC5B, HERC1, WDR83, RAB23, PKHD1, CDCA8
